Organism: Homo sapiens
Source: ChEA3 tissue library, adipose
Content: genes co-expressed with the factor in samples of this tissue

Co-expressed genes (300):
WDR77, AGK, ZC3HC1, MED8, RRN3, AMMECR1L, FLVCR2, MRPL35, GLUD1, MLEC, OSGEPL1, MPDU1, ERCC8, DUS2, NARS2, ZNF831, ZNF79, ELOA, RNF185, POLR1E, NECAP1, COQ9, CASP7, HAUS2, NUDT7,
COG4, MRPS9, AFG3L2, KLHL18, ZNF174, POLDIP2, ZSCAN32, RBM8A, THAP9, CIAPIN1, FAM219B, CWF19L1, TMX2, PPP3CC, C1orf74, CFAP20, KDM4D, MANEAL, ZDHHC4, RBFA, DDIT4L, EAF1, ORC3, NMT1, AASDHPPT,
ADIPOQ, UNC13B, TOMM40L, HEATR3, PEX19, ASS1, OS9, BPHL, IMPA1, SLC25A20, PHB1, PHKG2, MIPEP, LAP3, MGAT2, STEEP1, ACAD8, OVCA2, TNFRSF10A, CLPB, TAP1, RP1, SLC30A5, NR1H3, ADPGK,
MRPL44, TM7SF3, ALAS1, ZCCHC17, AP4B1, PAFAH2, ZFTA, ZNF671, STARD7, ZNF256, ARFGAP2, HADHB, ANXA6, HSPA14, SLC25A51, STN1, FAM86C1P, DDO, SETD9, ACSF2, MRPS27, GLE1, EI24, PRKRA, GAS2L2,
SMIM3, SLC7A6, FASTKD5, DESI1, ITFG1, ZNF410, TALDO1, PDE1B, CD101, LRRC8B, IMMT, ZNF304, PRPSAP2, HLA-DMA, PKD2L1, SLC25A52, ECI2, MRPL50, ARL6IP1, NDUFV2P1, GCSHP5, H2BP1, XPNPEP1, SMYD5, GRPEL1,
CPT2, TOMM70, SLC25A13, LSG1, ALKBH1, MIEF1, C6orf47, TMT1A, GRHPR, POLR2B, WARS2, HADHA, PSMB3, MED27, PA2G4, FAM151A, HDAC3, FOXD2, CIAO1, AK1, UQCRC2, SIL1, HOXA9, SLC39A9, RP11-27I1.4,
ADSL, RIOX1, MRPS31, SLC25A1, POLR1H, PYM1, MRPS18B, IPO5P1, UQCC1, IFT70A, ATP5PB, FNDC4, UBE2L3, PRXL2A, PPP2R5D, RAMAC, ACSL5, KCTD21, TMEM135, C19orf12, TMEM128, HSD17B4, FAM187A, EBP, RXRG,
OXSM, CASP1, ACSS2, DAP3, SULT1A2, CENPN, HMGB1P35, ACADVL, PREB, FAR2, LGALS12, UTP4, SLC25A1P5, AQP3, CYB5B, TARS2, GUCD1, ACY1, NSDHL, TIMM22, TEN1, ORAI3, PRIM2, TNF, KLHL12,
YARS2, HEATR4, ZNF816, ADO, HACL1, ALDH3B2, ZNF416, ZNF32, DDX28, APOL2, RIMS4, TMEM164, LYPLA1, C16orf46, UCHL3, SLC67A2, RP11-15H20.8, ANKRD19P, SERGEF, LSM1, SLC2A6, MRPS35, EXO5, SUV39H1, USP5,
MDP1, ACAT2, TMEM167A, RP11-113D6.10, ESRRA, RP11-611O2.3, SLC9A6, GBE1, CHCHD3, RNF2, FASTKD2, PRPF18, GLYCTK, RP11-1415C14.4, GRB2, FKBP4, ABHD16A, XRCC6, SNRNP40, IARS2, COX10, ABHD15, KYAT3, CCT7, CHMP7,
PRR13, ZNF3, MRAP, GCH1, CLMN, KDM8, EMG1, LDAH, SDHB, H2BP2, SGO1, RANBP6, AOC2, TSTD3P, AP1B1, PRORP, PCCB, ZNF629, FASTKD3, FRMD8, TMIGD2, TMX2P1, USP10, IDH1, METAP1D,
MICU1, RBMXL1, RAB1B, ELMO2, KLHDC8B, CCNQ, CD96, FARS2, STOM, ZNF57, RTN4IP1, ZNF485, IFT70B, TMCO1, ZNF436, SORD2P, MAIP1, ANKRD18EP, PDSS2, APMAP, SYNJ2BP-COX16, KCNK7, DOLK, GAPDHS, HCAR3

Transcription factor: RFX5 (regulatory factor X5)
